Curated Gene Ontology annotations of one organism
Evidence codes: IDA direct assay

viral release from host cell by cytolysis (biological process, GO:0044659)
- Q5MY96 (lysozyme): involved in, IDA PMID:15616283

Organism: Streptococcus phage NCTC11261
